Organism: Homo sapiens
Source: miEAA, miRWalk GO mature

microRNAs (17):
- hsa-miR-615-3p
- hsa-miR-21-5p
- hsa-miR-192-5p
- hsa-miR-146a-5p
- hsa-miR-335-5p
- hsa-miR-92a-3p
- hsa-miR-1-3p
- hsa-let-7i-5p
- hsa-miR-30c-2-3p
- hsa-miR-423-5p
- hsa-miR-26b-5p
- hsa-let-7i
- hsa-miR-101-3p
- hsa-miR-9-5p
- hsa-miR-24-3p
- hsa-miR-484
- hsa-miR-1260b

microRNA set: GO0042116 macrophage activation
